renal corpuscle
Danio rerio, FishEnrichr library Anatomy GeneRIF Predicted zscore

Set type: genes predicted for the term from their co-expression with genes already linked to it

Genes (50):
plxnb2a.1 myh9a cdon sulf1 net1 col4a6 greb1 tfap2c frem3 wnt5b bhmt cav1 notch3 mdka mmp15b zbtb16a col12a1a itgb1a meis1b lrp5 sparc fgfr2 myh10 lamb1a fn1a
sec31a enc3 fbn3 dusp6 epha4a gli2a gli2b yap1 boc col4a5 hmcn2 fgfr1a angptl2b tfap2a crabp2a tp63 cemip2 lama5 ptch2 gli1 fzd2 fras1 cdh2 frem1b ntn2
